positive regulation of double-strand break repair
Mus musculus, Gene Ontology annotations

Any process that activates or increases the frequency, rate or extent of double-strand break repair.

Identifier: GO:2000781
Parent terms: is a positive regulation of DNA repair; is a regulation of double-strand break repair
Regulates: positively regulates double-strand break repair
Child terms with annotated genes: positive regulation of double-strand break repair via homologous recombination (48); positive regulation of double-strand break repair via nonhomologous end joining (17)
Aspect: biological process
Evidence codes: IBA biological aspect of ancestor; IDA direct assay; IEA electronic annotation; IMP mutant phenotype; ISO sequence orthology; ISS sequence or structural similarity; NAS non-traceable author statement

Genes annotated directly (37):
- Smarca2 (SWI/SNF related BAF chromatin remodeling complex subunit ATPase 2): involved in, NAS PMID:16932743
- Dyrk1a (dual-specificity tyrosine phosphorylation regulated kinase 1a): involved in, ISO
- Arid1a (AT-rich interaction domain 1A): involved in, NAS PMID:16932743; NAS PMID:25066234
- Smarcc1 (SWI/SNF related BAF chromatin remodeling complex subunit C1): involved in, NAS PMID:16932743; NAS PMID:25066234
- Bcl7b (B cell CLL/lymphoma 7B): involved in, NAS PMID:25066234
- Actb (actin, beta): involved in, NAS PMID:16932743; NAS PMID:25066234
- Slf1 (SMC5-SMC6 complex localization factor 1): involved in, IEA; ISS; ISO
- Phf10 (PHD finger protein 10): involved in, NAS PMID:16932743; NAS PMID:25066234
- Ube2n (ubiquitin-conjugating enzyme E2N): involved in, IEA
- Ager (advanced glycosylation end product-specific receptor): involved in, IMP PMID:28977635
- Smarcd2 (SWI/SNF related BAF chromatin remodeling complex subunit D2): involved in, NAS PMID:16932743; NAS PMID:25066234
- Smarce1 (SWI/SNF related BAF chromatin remodeling complex subunit E1): involved in, NAS PMID:16932743; NAS PMID:25066234
- Rad50 (RAD50 double strand break repair protein): involved in, ISO
- Slf2 (SMC5-SMC6 complex localization factor 2): involved in, ISS; IBA; ISO
- Pbrm1 (polybromo 1): involved in, NAS PMID:25066234
- Dpf2 (double PHD fingers 2): involved in, NAS PMID:25066234
- Brd7 (bromodomain containing 7): involved in, NAS PMID:25066234
- Dpf1 (double PHD fingers 1): involved in, NAS PMID:16932743
- Arid2 (AT-rich interaction domain 2): involved in, NAS PMID:25066234
- Foxm1 (forkhead box M1): involved in, IMP PMID:17101782; IBA; ISO
- Bcl7c (B cell CLL/lymphoma 7C): involved in, NAS PMID:25066234
- Bcl7a (B cell CLL/lymphoma 7A): involved in, NAS PMID:25066234
- Sirt6 (sirtuin 6): involved in, IDA PMID:31002797; IEA; ISO
- Ooep (oocyte expressed protein): involved in, IMP PMID:29125140
- Dpf3 (double PHD fingers 3): involved in, NAS PMID:16932743
- Smarcb1 (SWI/SNF related BAF chromatin remodeling complex subunit B1): involved in, NAS PMID:16932743; NAS PMID:25066234
- Smarca4 (SWI/SNF related, matrix associated, actin dependent regulator of chromatin, subfamily a, member 4): involved in, NAS PMID:16932743; NAS PMID:25066234
- Actl6a (actin-like 6A): involved in, NAS PMID:16932743; NAS PMID:25066234
- Sirt1 (sirtuin 1): acts upstream of or within, ISO | involved in, IEA; ISO
- Zcwpw1 (zinc finger, CW type with PWWP domain 1): involved in, IMP (occurs in spermatocyte; happens during meiotic prophase I; part of spermatogenesis) PMID:31453335; IMP PMID:32352380; IMP (occurs in spermatocyte; happens during meiotic prophase I; part of spermatogenesis) PMID:32374261
- Spire1 (spire type actin nucleation factor 1): involved in, ISO
- Actl6b (actin-like 6B): involved in, NAS PMID:16932743; NAS PMID:25066234
- Ddx11 (DEAD/H box helicase 11): involved in, ISS
- Khdc3 (KH domain containing 3, subcortical maternal complex member): involved in, IMP PMID:29125140; IMP PMID:33115731
- Smarcc2 (SWI/SNF related BAF chromatin remodeling complex subunit C2): involved in, NAS PMID:16932743; NAS PMID:25066234
- Smarcd1 (SWI/SNF related BAF chromatin remodeling complex subunit D1): involved in, NAS PMID:16932743; NAS PMID:25066234
- Smarcd3 (SWI/SNF related BAF chromatin remodeling complex subunit D3): involved in, NAS PMID:16932743

Genes annotated directly: involved in, IEA; ISO (5):
Ube2v2, Atm, Mgmt, Nbn, Mre11a

Genes annotated directly: involved in, ISS; IEA; ISO (5):
Fmn2, Spidr, Spire2, Timeless, Wrap53

Complexes and other annotated entities (31):
- Brain-specific SWI/SNF ATP-dependent chromatin remodeling complex, ARID1A-SMARCA2 variant: involved in, NAS PMID:16932743
- Brain-specific SWI/SNF ATP-dependent chromatin remodeling complex, ARID1A-SMARCA4 variant: involved in, NAS PMID:16932743
- Brain-specific SWI/SNF ATP-dependent chromatin remodeling complex, ARID1B-SMARCA2 variant: involved in, NAS PMID:16932743
- Brain-specific SWI/SNF ATP-dependent chromatin remodeling complex, ARID1B-SMARCA4 variant: involved in, NAS PMID:16932743
- Embryonic stem cell-specific SWI/SNF ATP-dependent chromatin remodeling complex: involved in, NAS PMID:25066234
- Muscle cell-specific SWI/SNF ATP-dependent chromatin remodeling complex, ACTL6A-ARID1A-SMARCA2 variant: involved in, NAS PMID:16932743
- Muscle cell-specific SWI/SNF ATP-dependent chromatin remodeling complex, ACTL6A-ARID1A-SMARCA4 variant: involved in, NAS PMID:16932743
- Muscle cell-specific SWI/SNF ATP-dependent chromatin remodeling complex, ACTL6A-ARID1B-SMARCA2 variant: involved in, NAS PMID:16932743
- Muscle cell-specific SWI/SNF ATP-dependent chromatin remodeling complex, ACTL6A-ARID1B-SMARCA4 variant: involved in, NAS PMID:16932743
- Muscle cell-specific SWI/SNF ATP-dependent chromatin remodeling complex, ACTL6B-ARID1A-SMARCA2 variant: involved in, NAS PMID:16932743
- Muscle cell-specific SWI/SNF ATP-dependent chromatin remodeling complex, ACTL6B-ARID1A-SMARCA4 variant: involved in, NAS PMID:16932743
- Muscle cell-specific SWI/SNF ATP-dependent chromatin remodeling complex, ACTL6B-ARID1B-SMARCA2 variant: involved in, NAS PMID:16932743
- Muscle cell-specific SWI/SNF ATP-dependent chromatin remodeling complex, ACTL6B-ARID1B-SMARCA4 variant: involved in, NAS PMID:16932743
- Neural progenitor-specific SWI/SNF ATP-dependent chromatin remodeling complex, ARID1A-SMARCA2 variant: involved in, NAS PMID:16932743
- Neural progenitor-specific SWI/SNF ATP-dependent chromatin remodeling complex, ARID1A-SMARCA4 variant: involved in, NAS PMID:16932743
- Neural progenitor-specific SWI/SNF ATP-dependent chromatin remodeling complex, ARID1B-SMARCA2 variant: involved in, NAS PMID:16932743
- Neural progenitor-specific SWI/SNF ATP-dependent chromatin remodeling complex, ARID1B-SMARCA4 variant: involved in, NAS PMID:16932743
- Neuron-specific SWI/SNF ATP-dependent chromatin remodeling complex, ARID1A-SMARCA2 variant: involved in, NAS PMID:16932743
- Neuron-specific SWI/SNF ATP-dependent chromatin remodeling complex, ARID1A-SMARCA4 variant: involved in, NAS PMID:16932743
- Neuron-specific SWI/SNF ATP-dependent chromatin remodeling complex, ARID1B-SMARCA2 variant: involved in, NAS PMID:16932743
- Neuron-specific SWI/SNF ATP-dependent chromatin remodeling complex, ARID1B-SMARCA4 variant: involved in, NAS PMID:16932743
- Polybromo-associated SWI/SNF ATP-dependent chromatin remodeling complex, ACTL6A variant: involved in, NAS PMID:25066234
- Polybromo-associated SWI/SNF ATP-dependent chromatin remodeling complex, ACTL6B variant: involved in, NAS PMID:25066234
- SWI/SNF ATP-dependent chromatin remodeling complex, ACTL6A-ARID1A-SMARCA2 variant: involved in, NAS PMID:16932743
- SWI/SNF ATP-dependent chromatin remodeling complex, ACTL6A-ARID1A-SMARCA4 variant: involved in, NAS PMID:16932743
- SWI/SNF ATP-dependent chromatin remodeling complex, ACTL6A-ARID1B-SMARCA2 variant: involved in, NAS PMID:16932743
- SWI/SNF ATP-dependent chromatin remodeling complex, ACTL6A-ARID1B-SMARCA4 variant: involved in, NAS PMID:16932743
- SWI/SNF ATP-dependent chromatin remodeling complex, ACTL6B-ARID1A-SMARCA2 variant: involved in, NAS PMID:16932743
- SWI/SNF ATP-dependent chromatin remodeling complex, ACTL6B-ARID1A-SMARCA4 variant: involved in, NAS PMID:16932743
- SWI/SNF ATP-dependent chromatin remodeling complex, ACTL6B-ARID1B-SMARCA2 variant: involved in, NAS PMID:16932743
- SWI/SNF ATP-dependent chromatin remodeling complex, ACTL6B-ARID1B-SMARCA4 variant: involved in, NAS PMID:16932743

Further genes annotated to more specific terms (56):
- Ercc6 (excision repair cross-complementing rodent repair deficiency, complementation group 6)
- Kat5 (K(lysine) acetyltransferase 5)
- Mrnip (MRN complex interacting protein)
- Blm (Bloom syndrome, RecQ like helicase)
- Wdr48 (WD repeat domain 48)
- Shld2 (shieldin complex subunit 2)
- Mad2l2 (MAD2 mitotic arrest deficient-like 2)
- Helq (helicase, POLQ-like)
- Crebbp (CREB binding protein)
- Rad51ap1 (RAD51 associated protein 1)
- Shld3 (shieldin complex subunit 3)
- Shld1 (shieldin complex subunit 1)
- Ruvbl2 (RuvB-like AAA ATPase 2)
- Kmt5b (lysine methyltransferase 5B)
- Fancb (Fanconi anemia, complementation group B)
- Parp3 (poly (ADP-ribose) polymerase family, member 3)
- Mrgbp (MRG/MORF4L binding protein)
- Fh1 (fumarate hydratase 1)
- Trrap (transformation/transcription domain-associated protein)
- Cyren (cell cycle regulator of NHEJ)
- Pias4 (protein inhibitor of activated STAT 4)
- Setmar (SET domain without mariner transposase fusion)
- Mbtd1 (mbt domain containing 1)
- Was (Wiskott-Aldrich syndrome)
- Actr2 (actin related protein 2)
- Meaf6 (MYST/Esa1-associated factor 6)
- Uchl4 (ubiquitin carboxyl-terminal esterase L4)
- Vps72 (vacuolar protein sorting 72)
- Smchd1 (SMC hinge domain containing 1)
- Prmt1 (protein arginine N-methyltransferase 1)
- Skp2 (S-phase kinase-associated protein 2)
- Fus (fused in sarcoma)
- Pnkp (polynucleotide kinase 3'- phosphatase)
- Kdm4d (lysine (K)-specific demethylase 4D)
- Kmt5c (lysine methyltransferase 5C)
- Rnf8 (ring finger protein 8)
- Mdc1 (mediator of DNA damage checkpoint 1)
- H2ax (H2A.X variant histone)
- Yeats4 (YEATS domain containing 4)
- Ing3 (inhibitor of growth family, member 3)
- Epc2 (enhancer of polycomb homolog 2)
- Parp1 (poly (ADP-ribose) polymerase family, member 1)
- Peli1 (pellino 1)
- Rnf126 (ring finger protein 126)
- Prkdc (protein kinase, DNA activated, catalytic polypeptide)
- Morf4l1 (mortality factor 4 like 1)
- Epc1 (enhancer of polycomb homolog 1)
- Top2b (topoisomerase (DNA) II beta)
- Uchl3 (ubiquitin carboxyl-terminal esterase L3 (ubiquitin thiolesterase))
- Brd8 (bromodomain containing 8)
- Rif1 (replication timing regulatory factor 1)
- Ep400 (E1A binding protein p400)
- Hdgfl2 (HDGF like 2)
- Morf4l2 (mortality factor 4 like 2)
- Dmap1 (DNA methyltransferase 1-associated protein 1)
- Ruvbl1 (RuvB-like AAA ATPase 1)
